Organism: Homo sapiens
Source: GTRD 20.06 (part 2 of 8)
Method: at least one ChIP-seq meta-cluster of the factor in the promoter, -1000 to +100 bp from the transcription start site

Bound genes, continued:
NDUFB8, MRPL47, COL4A1, SEC61A1, ENSG00000172974, PAAF1, DHRS4L1, SH3RF1, EGOT, ZNF589, BNIP3, SCMH1, ENSG00000239969, LRRN3, LIFR, HK2, AC114730.1, RNF225, SF3B2, UCK1, AC067751.1, ZNF639, AHI1-DT, PDLIM4, AP003419.2,
BLOC1S2, H3P9, EFNA4-EFNA3, SLC7A2, FAM86JP, CNIH3, TMEM132E-DT, GABRD, IDH1-AS1, GOLGA7, MXRA7, GLIPR1L2, ITPR3, ARF4, PAMR1, AL158817.1, NHERF2, BIN1, BHLHA15, FOS, RPS25P7, HMGN3, ENSG00000279658, TPRKB, N4BP2L2-IT2,
LUZP2, SLC35A4, UGDH-AS1, ENSG00000278999, OXTR, SNX30-DT, KCTD21-AS1, ENSG00000269352, ARHGEF17-AS1, SLC19A1, ANKRD20A18P, ENSG00000235010, AC026785.3, PLA2G4C, RABL3, NBDY, AC012370.1, PPM1M, ZNF84, UBAC2, TSC1, ENSG00000249669, MACF1, PDXDC2P-NPIPB14P, TRBV8-1,
FBXW7, ZBTB11, ENSG00000248015, LOC124904769, CERS2, ENSG00000141979, TUBB4A, RNU5A-1, ENSG00000257622, ENSG00000120341, SNORA72, TYW1B, AP002358.1, RNA5SP22, MSH4, IL11RA, LOC283299, ENSG00000264545, AC109471.1, ENSG00000259709, OLFM1, WDR44, TINAGL1, GPLD1, LINC01586,
AL049874.3, TRADD, VSNL1, AC000120.1, AC011466.1, CD72, ADGRF5, KIRREL3, TAF6L, SLC60A2, H2BC27P, AL451085.1, SLC7A8, LOC124902888, TRPC6P8, ENSG00000214189, ESPNL, EN1, FAM3C, AC011990.1, RNU7-1, FBXW11, AC026803.2, FCHSD2, TRMT2A,
NPAS1, SYT6, ENSG00000283586, CLDN2, ALDH4A1, NETO2, VAC14, ENSG00000251273, DTYMK, FABP3, USP42, PIKFYVE, PLEKHA4, GIMAP5, SDR42E1, NFE2L1, ENSG00000279075, ENSG00000254887, ZCCHC9, ZNF827, FGF14-AS2, SLC35B2, DCP1A, TRIM22, ARF3,
CD82, CAT, FOXN2, AMPD3, AL691403.2, SMAD3-AS1, WAS, HOTAIRM1, AC106037.3, ENSG00000228081, DIABLO, MIR3667HG, HOXA1, ZSCAN2, TXLNG, PHOSPHO2, CPM, PGGHG, ZFAND6, DNHD1, RNF214, ZMYM6, VOPP1, IRS1, ENSG00000232098,
PMS2P4, COG6, TBC1D4, SNX17, GLYCTK, MAGOH-DT, CHMP4C, NADK, ENSG00000240875, SLC18A1, TBC1D2B, PNMA1, MT-TV, MOB1B, AC111194.1, LINC00602, DAPK1, DONSON, DCBLD1, ARL16, TUBB3, ABCF1, MIR574, PITX1, CDK7,
SPATA1, BCKDHA, ENOPH1, PIAS3, HSD17B7, PTCH2, INPP5D, TMEM210, CBX2, AIF1, CLDND1, POLG, TMEM183A, CCL28, BLMH, RECK, MAP3K1, RPL31P25, RNASEH1-DT, GPATCH11, FO704657.1, ENSG00000186301, MTCH2, ENSG00000258210, FTO,
PLEKHM1P1, EGR4, ABHD17A, CALR3, PFKP-DT, AP001178.1, LOC100129844, SRP9, LINC02731, ENSG00000256407, ENSG00000263627, C1QTNF12, LINC00863, MADD-AS1, L3MBTL1, ACIN1, AC025766.1, PCDHA5, RSBN1L, NCAPH2, AL445649.1, ENSG00000260420, ARHGEF17, LINC00705, ACACA,
DBR1, CTSZ, ENSG00000203546, RNF26, DNAH3, GSX2, LOC105375341, PFKP, PRKDC, ENSG00000255054, AC108751.4, FAM117A, AGAP2, CCDC171, ZNF12, ENSG00000283249, AL390195.1, ALDH1A1, MED12L, ENSG00000279988, LINC01410, NDUFAF5, FKBP5, ZNF607, ARHGEF25,
USP27X, HSD17B7P2, EIF3IP2, CLN8-AS1, ACAA1, ENSG00000261215, ATP6V1E2, H2AZ2, SORT1, TNRC6C-AS1, ZNF487, ENSG00000225138, HAUS2, AL139286.2, LRRC8B, RDH10, PGPEP1, AC010327.5, CFAP210, RMND5B, FAM237A, CACNB4, SORD2P, LUC7L2, TMX2,
RNU6-559P, AC093702.1, APIP, AC005540.1, LRRC37A5P, TOB1-AS1, PROSER2-AS1, PROK2, TTC9, FAR2P3, DPH7, MANBAL, MIR4434, SLC17A9, ARFIP1, CRADD, UCHL3, LOC107985792, SKOR1-AS1, SLC12A5, LINC00339, GPR107, MCPH1-DT, GNG13, ELMOD1,
HOXA-AS3, HAGLR, ITGB8, TM2D3, ZW10, AC090739.1, AC113418.1, MAML2, PLAAT3, ADGRG1, AP000721.2, RSL24D1, NOPCHAP1, MIR6753, RDH11, MT-RNR1, ARMC2, CELF3, PDCL3, LOC105376060, STARD9, PGGT1B, ENSG00000230313, P2RX5-TAX1BP3, APPL2,
AC005597.1, USP12, FZD7, TNFRSF11A, CEBPE, ENSG00000133961, CPEB2, RRAGC, ENSG00000272911, RNA5SP243, NRG4, LRP11-AS1, MIR5188, DOCK1, MBD2, AC018866.1, LINC01152, DNPH1, PSMD2, NKAIN4, E2F8, UBE2B, ENSG00000250762, NFYB, CORO7-PAM16,
ADAM10, NTRAS, ARSD, CFAP418, FOXJ2, NUDT16L1, ENSG00000259380, RUFY1, LOC105370103, FBRS, H2AC21, AJ011931.1, ENSG00000252409, FKBP7, UBE2E1, EFCAB7, LINC00853, BAG1, LCMT1-AS1, CCPG1, MIR4736, BRSK2, ENSG00000255439, SLC22A5, OLR1,
SLC35D3, SNORD115-3, SNORA48, TRMT2B, TRIM35, ANKUB1, PEX5, AL157832.1, SLC36A1, GLUL, NTF4, PRKCH-AS1, CSMD1, TRPS1, TMEM25, DLGAP4, MIR4742, SLC39A10, SNAI3, ENSG00000234476, MIR1538, IFITM3, COMMD10, ENSG00000168852, EIF4B,
IL27RA, ENSG00000223546, TSPYL2, SERTAD2, PSMB4, ZCCHC17, ENSG00000280177, MORN1, ENSG00000237530, SCNN1A, ENSG00000111671, SEPTIN9-DT, AL669970.2, CDCA7, KLF4, ENSG00000224162, FBXO36, ENSG00000230084, PRDM2, RNGTT, TRAV8-3, TRAJ40, WNT5A-AS1, ZNF708, VEGFA,
ENSG00000263146, RPL24P4, TNIP2, MAPKAPK3, XRCC2, ZNF148, ABCC11, CALHM6, SLC25A5, PTK2B, AC135782.3, BLOC1S1, CARHSP1-DT, PXYLP1, ZNF534, CRELD1, ENSG00000271888, KALRN, PRPF18, LOC101927993, IL1R1, SMG7-AS1, MIR4505, LOC105372435, AC109462.3,
ENSG00000254780, ENSG00000278643, RNU6-924P, CABCOCO1, BICRA, ENSG00000249599, ENSG00000227910, DCTN5, LINC00886, ENSG00000273025, NMI, ATF7IP, FAM167A, ENSG00000246627, AC130371.2, AC012456.2, WDFY1, SNORD61, IGLV2-33, ENSG00000264575, ENSG00000234699, SETD3, LCAT, ENSG00000240524, MC3R,
ZNF37A, PIM1, RAB3IP-DT, MTDH, MRM2, RAB40B, AC025165.5, GAPVD1, TBC1D32, CD180, LOC730668, MMP16, ZBED3-AS1, ENSG00000177418, SCFD2, FOXN3-AS1, LINC00242, C12orf60, LDLRAD4, GP1BB, UBAP2L, CAMKV, ICA1L, KIAA0930, LONP2,
LOC124904039, LOC105373888, HESX1, DNASE2, TAF1A-AS1, CLBA1, UQCRB, ANLN, SLC25A44, FXN, CCR5, PDZD8, EXO5, AL049775.3, RAP1GAP2, ENSG00000260233, RIPOR3-AS1, MRPL43, UQCRQ, LINC00316, SELENON, CFAP61, AP001437.1, ERF, ENSG00000253525,
B3GALT4, ENSG00000258082, FOXF2, ENSG00000283230, SGMS1, RPS6KC1, ZNF302, LSM3, XKR4-AS1, PRDX6, ENSG00000136315, TBC1D10C, OSBPL3, NPHP3-AS1, ENSG00000280161, RTL10, ATP7B, AL353732.1, ENSG00000214900, HAUS5, KDELR3, ISG15, EIF3F, ANKS3, NDST3,
CD276, LOC101928188, APBB3, MT1F, CDC42EP2, TRAJ39, IQCM, ENSG00000275589, TRAPPC2L, STAG3L5P, ENGASE, SNX10-AS1, OR1X5P, TAL1, AC015712.1, AC006238.1, FGD6, AC007378.1, ENSG00000269403, WDR31, ZNF835, MIR638, PMFBP1, ENSG00000215237, PON1,
KRTAP4-11, CTDSPL, IGFBPL1, LPCAT4, HLA-DMB, RSL1D1, SNAPC4, PPIP5K2, NPY1R, ENSG00000235045, RGS5, USP25, NHLRC1, ZKSCAN7, FXYD5, NCSTN, BHLHE40-AS1, CCDC144A, JARID2-AS1, NSA2, SRGN, CLPB, MVB12B, ENSG00000233868, ENSG00000239332,
GK, GABRB3, ENSG00000279742, LUCAT1, ENSG00000251322, TSHZ3, TOMM40, NSUN7, STAP1, AP004609.3, ELK3, ENSG00000256206, TMEM106A, BOK, AC010719.1, SNORA68, ZNF18, SRSF7, ARPC1A, EOLA1-DT, LINC01585, LYPD5, WAPL, ZFAND3, HAX1,
MTPAP, ENSG00000273269, SPMIP8, TEX19, MAD2L1, C21orf91, STAG3L3, SANBR, CHID1, RHOA, TRAV5, INPP5K, AP001439.1, H2AC7, ZIC2, HELZ, PRKAA2, ENSG00000249116, TGIF2-RAB5IF, KLHL13, NUP85, TDRD7, MIR4734, AL359771.1, OBI1,
SHC2, PTPN9, ENSG00000250634, FOSL1, ENSG00000227790, ANGPTL6, ENSG00000227492, USP38, IFT140, GPR156, ARID3C, PNMT, PODXL2, PTPRG-AS1, MAPDA, PROM1, SLC60A1, AC092675.1, EVI5L, CHD2, ZNF33B, MRC2, EZR, ZNF71, ACTR5,
LINC00609, JPT2, KRT19P2, GPR155, NKAIN1, DLGAP4-AS1, PTGER2, AC013356.3, RNU6-918P, INO80B-WBP1, TMEM26, TFAM, ANXA7, SDHAF1, PPP1R14A, ASPHD2, MAN2A1, ENSG00000260219, CTTN, RAB11A, ENSG00000271727, ENSG00000260519, SNORD13D, ENSG00000251550, GPR37,
ZNF90, SEC61A2, EPHA2, ENSG00000259404, PAX2, CHD5, PRKCG, SDHAF3, PANO1, ENSG00000243494, DRC12, EIF2S3, RCBTB1, ENSG00000247199, DNAJB14, UBIAD1, ENSG00000275054, FOXD3-AS1, TRIM17, FANCI, ENSG00000214796, CLCC1, ST3GAL5, HSP90AA1, STK38,
TRIM44, TMEM106B, RNF185, BAP1, GOLM1, EXOC6B, CHILL1, SMAD2, ENSG00000269303, WDR12, ENSG00000244283, SIAH2, ARID2, ST13, ENSG00000226900, NFIB-AS1, RN7SL525P, ENSG00000279641, WDR59, FAM86HP, HMGN2, TMEM250, RPS21, PSMC2, AGPAT3,
FAM187A, ADCK5, DDX11, CRPPA, HELLS, GTF2H4, MYH10, GLUD1P2, ZSCAN25, AC020659.2, UBXN4, MAK, MT-ND4, ENSG00000215493, MTIF3, EPM2AIP1, RIMS2, GNMT, RAB29, RNU12, MED8, ENSG00000123009, LGALS9, NDUFAF1, TRAF7,
UNCX, GASK1A, MRPL37, ENSG00000283023, ZNF480, EHMT1, EBAG9, ENSG00000276805, LOC105370921, DPH5-DT, HEATR5A, ULBP2, IL1RAP, ENSG00000236200, ALOX5AP, TAOK3, AC091062.1, PIGW, LINC01235, LOC105370969, AL033381.1, ENSG00000269646, COL12A1, BNIP3P31, ENSG00000279396,
CDK20, KATNBL1, MT-TS2, CNNM3, ZFP36L1, AL445490.1, PALLD, E2F6, MEF2C-AS2, BCO2, TBX2, SEMA4B, RASGRP3, TIMP1, DCAF7, LINC01844, EFNA4, ENSG00000259363, BTBD10, NDRG3, TTC17, SNORD97, THBS4, ZNF432, MAP3K9,
RPL36AP21, CDC37L1-DT, ENSG00000272980, GARRE1, LINC01871, AC003101.2, SYT5, CAMK1G, SFRP1, PRUNE1, KRAS, RNU7-4P, RPS15AP1, ASXL1, TBL2, PSME3IP1, SLF1, ENSG00000233971, C12orf43, RPS4X, ENSG00000280414, BMP6, ABCB1, MIR5091, AUNIP,
SZT2, AC103591.3, MCCC1, ZNF615, SNRPD2, KLHL12, ENSG00000255254, CCDC163, TRGC1, CLEC11A, MTDHP2, TLK2, EXOSC9, ARHGEF11, SSX2IP, NCOA1, AC009163.7, ENSG00000250362, STAT3, ENSG00000254786, OLFML3, MYCN, ENSG00000241572, COPS8-DT, ACTR3B,
SLC22A4, CHPF2, CYB561, CSNK1A1, FAM111A-DT, HRAS, MEX3A, STX18-AS1, FBLN1, ENSG00000267654, TMEM11, AC004691.1, BRD3, RASGRP4, AC110058.1, MCC, MIR4530, ENSG00000197582, ENSG00000214976, NEK2, RNASEL, ENSG00000280331, ZC3H18, SNX11, LATS1,
MROH6, GLIS2-AS1, STEAP2, ZCCHC18, ANKRD13C-DT, CFAP90, LAMB4, FLNC, CAPN10-DT, ZNF280A, RPP40, RNF207, LAMTOR1, BRAP, LINC02014, CCDC85A, ENSG00000255400, COL5A1, AL049840.6, RNVU1-28, CTBP2, ENSG00000223797, AAAS, PCSK6-AS1, ZNF84-DT,
NFATC3, ZNF143, ID2-AS1, RPL7L1P9, MICALL1, TMEM44, IL10RB, ENSG00000259370, H4C2, SCUBE1-AS1, CDC42BPB, ENSG00000228616, SLC47A2, RAD51AP2, AC022706.1, HNRNPF, TMEM198, MIR1915, GALNS, TTI2, KSR2, BKGD, AP000781.1, ENSG00000273734, AC015802.5,
AC096536.2, ENSG00000258741, CHAMP1, CHRDL2, AP006621.1, TTLL1, RASSF1-AS1, EDRF1, AC051649.1, AC027514.2, TMEM50B, FBXO15, NDRG2, TRBJ2-1, LIN7C, SMC4, TTC28-AS1, ARID4A, PHF10, PHPT1, RANGAP1, TRGV5P, COL5A2, SEMA4D, ENSG00000242531,
ENSG00000254553, MIR188, AC068888.2, LZIC, LINC00847, LMF2, DYSF, MEF2A, SNORA81, ENSG00000164053, LINC02764, SPNS2, UCKL1, ANKIB1, RXFP1, TANC2, ADAM12, SNHG33, PRR4, PDPK1, PROS1, ENSG00000283057, ENSG00000248926, TESMIN, ST20,
IRGQ, CMTM8, RABGAP1, AC096711.2, SLC67A1, HEATR5B, FAM234B, RNF126, ENKUR, TMEM248, CCNI, STN1, KHDC4, KAZALD1-DT, SH3YL1, SP5, FAR2-AS1, PRF1, BMS1P4-AGAP5, LRP6, PRANCR, CXCL14, ENSG00000235058, JAG1, KIAA0753,
NFE2, ZDHHC4, NHLRC3, SLC35C1, ALK, LPIN2, CAPN7, LINC02029, AC104564.2, ENTPD3-AS1, ENSG00000259003, BRD9P1, TMEM219, CIAO3, LRRC28, STT3A-AS1, OSGIN1, ENSG00000227486, TIPE2, ADORA1, MMRN2, BARX2, RN7SL346P, NOP2, GPATCH4,
VPS33A, KCNH3, TRIM68, STAT6, CUL9, INPP4B, APBB1IP, TNS2, MIR4727, ENSG00000219329, LINC01117, H2AJ, H3C12, MECP2, ELOF1, CPA1, MOB3A, S100A10, FASTKD2, AL035252.3, C1orf50, TWF2-DT, RNF216P1, PLEKHA6, EVA1B,
PUS7L, ARHGDIA, ZNF225-AS1, ENSG00000244513, SMOX, LOC105375344, ZMYM2, AC090559.2, TUT4, RAB39A, LINC00112, ULK2, LINC01363, CUL1, SPATC1, HIP1R, ITGB3BP, PYCARD-AS1, TRAF3IP2, RORB, SIX4, ENSG00000141858, ICA1, FGFBP2, SMC2,
ATP5PD, DDX31, LOC124900430, POC1B-GALNT4, HCLS1, SMIM10L1, ENSG00000278896, LEPROTL1, RN7SL394P, ENSG00000213003, SYNPO2L-AS1, RNU6-797P, ENSG00000196096, CHRNA5, MTMR1, CNN3, AL122023.1, ENSG00000225879, PLXNB3, CD300LB, SGSM3, TRPC3, Y_RNA, HNRNPU, GAR1-DT,
SCD, NUDT9, RGP1, ENSG00000204791, PIN1, AC135895.1, ABLIM3, ATP1A3, PICK1, LINC00163, AC099541.1, CWF19L1, GH2, TNFRSF10A, JAK3, DIRAS1, LOC105373352, GPRIN1, OR10H3, PCDHB10, SDHAF2, NREP, COL26A1, VCAN, TMEM192,
ENSG00000259171, ENSG00000256248, TRMT61A, COPB2, AC073283.2, FLOT1, ASB2, EVI2A, TP53BP2, RPL23AP5, ENSG00000231027, NDE1, RRP15, HTRA2, WDR47, MAPT-IT1, ANKEF1, AL590714.1, CATSPERD, ENSG00000276087, DYRK1A, NTN3, SAYSD1, GBA1LP, HIC1,
DYNLT2, TSPAN11, ENSG00000279180, PVT1, NUDT21, POLD1, G2E3-AS1, NSG1, MLYCD, ZNF444, ENSG00000279161, SORBS1, LDOC1, HECTD4, ARMCX5-GPRASP2, AC022509.4, CEBPD, COL13A1, HAGH, CRLF1, RPL7P1, C3, LGALS8-AS1, ENSG00000230147, C11orf98,
ENSG00000224361, SPOCK1, ENSG00000254860, LOC105371574, TP73, CD248, ZNF273, PFKM, TTC7B, LARS2, LINC02265, ERCC6, TWSG1, ITIH1, ENSG00000229291, AL596223.2, KIRREL1, PXDN, EEA1, GOSR2, SIX5, GAB2, CHD4, SMKR1, DNASE1,
SKA2, ZNF781, CCT4, CBARP, SCAT1, CHN1, MIR3155A, NSUN6, ENSG00000279775, TRAV17, CLP1, ENSG00000255921, CCNG1, DNAAF9, ARPC4-TTLL3, ENSG00000236255, RIN3, COG5, MLLT3, AC067750.1, ENSG00000267125, AL139035.1, AC099508.1, ENSG00000279708, ASXL3,
C19orf38, CDH13, MALRD1-AS1, RAB11FIP4, ETFA, AC093484.4, ENSG00000227008, ENSG00000257327, WASL-DT, ZSCAN18, ORMDL3, TRAV2, MIR762HG, SPTBN4, GTF3C5, SERPINE1, TFAP4, RAB28, AL158847.1, TIAM2, ROM1, NPAS3, LINC02118, OR5W2, METTL2A,
ENSG00000248861, HLA-H, P4HA1, CCN4, ZNF300, CARMIL3, HDDC3, PRDX3, SEC24B-AS1, SLC25A15, C6orf118, AC023300.1, ENSG00000228242, ENSG00000198948, FBXL9P, MOV10, RTEL1, ZNF256, SLC25A2, SCARNA10, ANGPTL2, CNDP2, C8orf74, OCEL1, PCBP1-AS1,
CIB4, PPP1R12A, ENSG00000277602, RANGRF, AC245041.2, FBXO6, INSM2, SFTA2, WDR45, ALS2, RGS3, TACR1, KPNA6, CERS4, ENSG00000279881, EMC3, RIOK1, HSD11B1, SLAMF9, USP13, SPATA32, ENSG00000279393, MANCR, RNU5A-5P, RNF224,
LINC01451, WFS1, LOC105370185, EIF4E2, ETFRF1, ENSG00000277427, PCDHB13, SEL1L, ENSG00000265451, HPS4, ENSG00000272135, MRPL2, ATOX1, LINC01144, AC009126.1, ENSG00000258748, ENSG00000229421, HSF2, RPL13A, TP53INP1, ENSG00000249881, C3orf36, SPAG9, RAE1, LOC124903031,
RHOQ, ENSG00000283224, ENSG00000280014, ENSG00000271333, OR10J2P, ENSG00000259712, ENSG00000237945, TTC31, TXNDC15, GRASLND, EN2, ENSG00000224418, LOC101927093, ENSG00000214145, AFTPH, PLPP5, FLII, TSPAN6, TMEM131L, RNF115, NUDCD3, LRRC26, LOC101928782, ZUP1, CLCN4,
DEFB1, BTBD9, C1QL1, NBPF26, DYNC1LI1, CYTOR, CFL2, AC020905.1, STARD4-AS1, AC004832.5, CNPY3, SLC1A5, H1-3, CASD1, ENSG00000267265, WWC1, PRELID3BP5, ENSG00000255641, TRIM60P19, FZD2, ENSG00000248668, RGS6, PHIP, MMUT, MIR4777,
NFIL3, F8, MAST3, ETS1, OXLD1, WTIP, PPIH, MTERF3, AL355482.1, ENSG00000279476, TSLIG3C, TUSC1, ENSG00000230310, TOX3, MTLN, RGS22, NQO2-AS1, AL353608.1, WDR20, IFT88, METTL2B, CPNE7, GMDS-DT, ACYP2, RAP2A,
TTC36-AS1, AMT, TRIM7, SNHG17, MIR3193, ZBTB47, ALKBH1, GVQW3, AC134043.2, SIRT7, FSD1, AL136115.2, AC005307.1, ENSG00000277867, ENSG00000257649, AL137230.1, ADGRF3, IL4R, COX8A, NR1H3, ZNF613, ARPP21, ENSG00000258125, CNOT10, SH3BP5,
MYOM1, KRTAP20-4, CTU2, ENSG00000230630, PAXIP1, FAM161A, MTMR14, FKBP1B, DHRS13, METTL23, CD109, LTB4R2, SIDT2, OCIAD1, INCA1, ENSG00000237517, ENSG00000225813, MKRN3, RPL32P3, SH3BP1, MXRA8, CYP4F22, LINC01111, CAP1, PSMG3-AS1,
BUB1B, TFIP11, ENSG00000269693, MINDY3, ENSG00000259546, ESM1, RPL27AP6, CTXN2, SAMTOR, ZNF189, FNTB, ZCCHC8, TSEN15, ARMCX5, FAM86B2-DT, ABRAXAS2, ANPEP, NAA10, ACCS, RBPJL, ERP29, TMOD2, CEP41, ENSG00000250726, COMMD1,
TMPO, GAN, SNORD3P1, ENSG00000257155, C6orf132, LRRC8A, HM13-IT1, NDUFB2-AS1, GCAWKR, LOC124903416, MT-ATP6, CD300LG, ADAP2, FARSA, RNU1-30P, LSM14B, INSYN1, BTBD6, KYAT3, RNA5SP528, YWHAZ, C2orf42, RAD54L, CDK2AP2, OXR1,
LOXL4, UBE2K, AC138811.1, ACTR2, LINC02055, SEMA6A-AS2, RCN3, ANKRD42, ENSG00000235042, LOC101927495, ZNF180, CAMTA1, PKDCC, ATP5PB, ASNSD1, LINC01411, LRRC37B, CAPRIN2, MRPL52, F2RL3, LENG9, C1orf198, PRDM10, SLC2A3, WWP2,
FOCAD-AS1, EXOSC8, ENSG00000227014, SLC13A3, TCF7L2, MIR3680-1, ENSG00000277502, ENSG00000224786, ENSG00000224086, TTYH1, EVA1A, DAP, APH1A, ENSG00000181222, KLRC2, ZFPM1, ENSG00000272273, CHLSN, LINC02366, CDC73, TAT-AS1, LCOR, POC1A, KCTD15, MRPS34,
SMYD3-AS1, COMMD2, ZDHHC8BP, RAB3A, TADA2B, SNAPC5, DUS4L, EXOC3L4, LINC01684, SCG3, IRF4, ENSG00000254973, RNF34, ENSG00000262681, SLC25A1, ENSG00000242911, TAF6, GIHCG, CSNK1G3, SLC2A14, AK5, LINC02823, RNU6-387P, CABIN1, THAP3,
TPRN, AL357314.1, EIF3A, PLXNA3, BFSP1, ENSG00000258569, C16orf95, LINC01145, NPAS2, LINC02953, FAM87B, NCDN, LILRB1, CELSR2, AGGF1, AC020909.3, RPSAP52, CASTOR1, ZNF462, SLC2A9, MOSPD3, MAMDC2-AS1, CLUL1, MIGA2, ACTR3,
ACSL6, KCTD5, LINC01347, FBXO32, PTCD1, EIF2B3, ENSG00000263709, DCAF5, KYNU, CHMP3, WIF1, RBFOX3, IKZF5, CCN5, IL6ST, MORN3, ZFX-AS1, ENSG00000275372, SAPCD2, ENSG00000197182, ENSG00000270591, INTS6, INTS14, ENSG00000235083, UBE2D1,
EDARADD, LINC01919, CEP20, COMT, SUFU, CRABP2, BTC, B3GNT8, INAFM1, ZNF623, FAS, ENSG00000274086, AGPAT4, SPRED1, COL1A1, AC007216.2, LOC102724023, HAPSTR2, AC017100.1, ATP5F1D, FASTKD4, MICB, ATP5F1E, DBT, SNORC,
ENSG00000280167, ATP6AP1, ENSG00000273189, ERC1, PSMD14, ZNF99, BMPER, CRMP1, ZDHHC24, RNASEK-C17orf49, CNGB1, NPC2, MTMR7, COL8A1, H3P1, LOC124900339, ZBTB40, AC008759.3, ATP2A1-AS1, AC108693.2, BNIP3P39, NFX1, WDR13, DTWD1, LOC124900637,
ENSG00000251569, RNU6-570P, ENSG00000250815, PRICKLE2-AS3, SSRP1, LINC01703, RNU6-545P, GJB2, PFKFB3, SLC4A11, ENSG00000230309, PABPC4, PPIL6, DNMT3A, FDX2, LINC02271, AC068724.1, PPP6C, AC145285.6, LOC124906377, ENSG00000267526, ACVR2A, LDAF1, AURKB, HM13,
STMP1, UBASH3A, ENSG00000205105, ILF3, IKBKG, ENSG00000213904, ENSG00000264589, SFTPC, ADCY6, AC118553.1, TNNI3, LRRK1, TBC1D8-AS1, ENSG00000279329, SELENOV, VPS9D1, DDX18, SHQ1, VPS16, GBP7, AC254629.1, GUSBP5, ADD3, CCR10, ENSG00000159239,
ENSG00000273345, NUP160, ENSG00000255900, PDCD5, ENSG00000258668, HRH3, TET2, ENSG00000256825, TRAJ53, CEP55, C21orf58, EEF1D, AL139246.1, ENSG00000177822, RRAS2, ENSG00000260522, CPEB1-AS1, AC018653.1, ENSG00000279601, AC092327.2, AL121892.1, IQGAP1, ENSG00000279609, AC023509.3, SMYD4,
KRTAP29-1, AC100774.1, RIPOR2, SAXO2, C6orf62, AC104389.2, PRKRA, AC134312.6, ASB6, AC027335.1, VARS2, ENSG00000231207, CDV3, CLCN7, C5orf46, ENSG00000275307, TGFB1, ADRA2A, FBLL1, NT5C2, SLC37A4, SERPINF1, ZNF112, RPA1, SCG5,
TMSB15A, FGR, NRP1, SMPD4, DUSP9, ZNF649-AS1, CAB39, TFAP2C, SMG1P5, AC012508.2, ARHGAP1, MIR4435-2HG, SMURF1, BORA, SH3PXD2B, ENSG00000273084, SLC35A1, AC008875.1, NRROS, AC027307.1, SNORD65, GLMP, SP140L, CBX3, LINC01465,
THY1, MANSC1, SLC6A11, RAC2, SERPINA1, AC008825.1, CXCR3, LYPD6, TFDP1, ENSG00000277809, ZNF774, IRAK1BP1, PHF12, HNRNPA2B1, AMN, DNAJC30, FAR2, GSE1, FAR1, UBA1, AL135818.1, RNU6-295P, ZDHHC12, BBS2, DNAJC22,
CACNB1, RN7SL395P, NPHS1, SLC20A2, NINL, ENSG00000277162, BMP2, YRDC, ENSG00000259316, NAALADL2, C1D, FAM151B, UBE2D2, REST, GRB10, UBE2F, SMAP2, TMEM45B, TBCK, MAML1, H2BC14, LOC124900175, MAP7D3, NBPF11, PAK4,
CCDC112, DAP3, FLJ30679, NMRAL1, LRRC8E, KICS2, API5, PPM1K-DT, MFSD2A, CDK3, FRMD5, ENSG00000230731, SMCHD1, PALM2AKAP2, FMNL2, TFEC, ENSG00000236527, MAP7, IL12A-AS1, HOXB4, INO80D, LINC02522, SMARCAL1, KRT10-AS1, KRT19,
TRAJ31, GPC6, LRIG3, IGF2R, CLHC1, RETREG2, MMP2, FARSB, ENSG00000257271, PLB1, AL450344.3, ENSG00000228933, LINC02168, AAMDC, GDF6, ANO9, SNURF, TP53TG5, TRBV12-2, GAMT, VDAC3, ENSG00000258887, ENSG00000262670, LOC105372480, ETV6,
ENSG00000235151, KANK2, AC005355.1, BRMS1L, MIR3681HG, ENSG00000248503, STON1, AL160286.3, TEX10, RNASEH2C, FAT3, ZNF445, USP11, AFF1, MRPS9-AS1, BTN2A1, GFRA3, GORAB-AS1, MPZL1, ZFP14, EIF1AD, ENO1, ENSG00000260209, SPATA18, EFL1,
PATL1, LAMA4, ATP6AP2, ATAD5, VAV1, MAP3K13, ENSG00000213645, ENSG00000267191, PPP3R1, MID1, AP1G2, ATXN10, ATXN1, HDHD3, DAGLA, ADRB3, FOXP4, HDAC11, MNDA, ENKD1, KCMF1, AMDHD1, AP003119.3, ENSG00000248693, CEP164,
CBLB, RND3, MTFR1L, RNU6-1231P, HSPA1L, ENSG00000270673, TEF, MTFR2, PPP2R1B, RNU6-1106P, TRIM65, NRF1, AC026770.1, ENSG00000227775, ZNF510, BACH2, FBXO38, DNAJC18, RIMKLB, BTG2-DT, TEDC1, MOXD1, FAM114A2, MIR3928, AC073342.2,
AQP6, HIPK3, AC005614.1, DIPK2A, CCDC80, SNORD46, SNX6, NKX6-3, RPL37A, DDIT3, ENSG00000276386, LDHB, LOC105375878, COMTD1, ANAPC7, ENSG00000275038, RNA5SP155, BBS7, CHD8, ZSCAN29, VIPR1, CALB2, DALRD3, TMEM160, EXTL3,
GPAT4, HMBOX1, RPL31P62, ENSG00000228393, DAB1, MUL1, ENSG00000258704, SYT3, CRYL1, CDH10, PRRC1, PHKB, LINC02902, EZH2, PHF1, CCDC13, CD83, ZBTB20-AS4, SARAF, ENSG00000280134, ENSG00000234967, MYL12-AS1, AL031772.1, AC010198.1, CSNK2A1,
AF129075.2, ENSG00000260778, EBI3, ENSG00000265257, TRAV26-1, AC073389.1, RNVU1-2A, COX7B, CTSK, MRPL49, AL109976.1, IFT54, PEBP4, VPS4A, PCNP, COMMD8, TZMP1, TASOR2, CRIM1, YIPF7, ABCA4, CFAP276, ENSG00000280379, SLC35E2B, LRFN3,
ENSG00000255093, CGRRF1, COA1, ORMDL1, AHCYL1, PRKD3, ENSG00000280304, PITX3, NRIP3-DT, PERP, DNAJB1, TTC3, CIBAR2, LYPLA2, ERFE, CARD14, ENSG00000235959, NOTCH4, FAM171B, PATL2, ENSG00000204685, ENSG00000105889, ENSG00000249650, NDUFB9, ZNF516,
RPL31P24, ELF3, LRRC8C, SLC2A1, AC104472.1, UBA52, AQP7, TELO2, QRFP, AC010735.1, BEND6, RAMAC, RAB30, ENSG00000264668, PITPNM1, USP50, AC009403.2, IL17RE, AL133410.1, ELAPOR1, KCTD8, LOC124904631, LRRC15, MIR99AHG, XBP1,
ZNF276, SHKBP1, AL512274.1, NSUN5, MAMSTR, JRK, NUP43, BRWD1, ENSG00000259953, ENSG00000229388, BZW1-AS1, CFAP44, PPM1E, SIL1, ENSG00000279453, PRH1, RNVU1-21, ATRX, TMX3, SEC23A, SLC6A15, AL512598.1, CCR7, TRMT112, ADAMTS1,
SUPT3H, SAE1, EXOSC4, MIR1302-7, COX6A1, AC009511.2, ENSG00000272662, ADGRL2, FAM219A, CERT1, XRCC4, STARD7, PTER, RNF38, CDC25A, LINC02965, EDIL3-DT, URB2, EMC4, HIRIP3, TTC39A, AC245140.2, AC007493.2, NMD3, CYREN,
SLC31A2, AC008440.3, FOSL2, LOC124900632, BCS1L, AC004771.4, PPT2-EGFL8, ENSG00000243766, GFRA1, FAM151B-DT, IQCH-AS1, E2F1, ZNF784, TLX1NB, NID1, APCDD1L-DT, ENSG00000186184, NCBP2-AS1, THADA, AGBL5-AS1, KIRREL3-AS3, ENSG00000272772, CNOT6L, LOC107985532, ATP1B1,
TMT1B, ATP6V1B2, ABHD14A-ACY1, PCNA, ENSG00000256283, AL121985.1, NGFR, EIF3B, PTPA, RPS6KA4, MIR5087, H3P3, SIN3A, SPEN, AC103808.2, LINC01767, AC126696.1, TRAV10, ENSG00000220412, NCALD, ENSG00000272057, TCF21, ENSG00000271200, AC093627.3, TMEM91,
PLEKHO2, BDKRB2, ENSG00000229143, NDUFB11, ANGEL1, SMCP, WHAMM, ZNF414, MIR320A, ZBTB26, ZNF446, MORF4L1, ANXA8, ESCO2, KANSL1, ENSG00000230530, DCAF12, TUBGCP5, MMAB, TPM3P9, AFAP1L2, RFT1, RHCE, P2RX4, TMEM67,
UBP1, DYRK4, AC104411.1, RNF10, AC004839.2, FXYD7, APBA2, DYNLL1, AC004870.2, FKBP3, MRPL40, MAP3K3, PFKFB4, NEK10, GOLT1A, DNAJC8, HIP1, LINC03017, EXTL3-AS1, ODAPH, CACNA1B, FGFRL1, KCNJ6, AC068189.1, USP3-AS1,
PPRC1, TIGD7, TNNT3, PTMA, LCMT1, PLK3, PSMD6, WBP4, PRDX4, BRCC3, WDR87, CIPC, PTPRD-AS1, PFN4, RAP1GAP, BACC1, PYM1, ZNF251, FLVCR1, RNY1, AC144831.1, DOK4, IRF2BP1, CCDC22, ENPP4,
HIVEP1, IRX6, NOL4, STYXL1, CHST11, SYNJ1, CARMIL2, NEU3, ENSG00000243193, MTA2, DOCK7-DT, TFAP2A, SYT9-AS1, SFR1, R3HDM2-DT, ZNF395, AL139420.2, LRP10, CXCR4, SETD9, TPM3, RNASE4, DELE1, HTR1D, CAP1P2,
VTRNA2-1, BRD8, AC005618.1, AC068473.5, FAM41C, NACAD, ZNF783, RPL26P29, LAMP1, KRT10, NME6, KAT5, VPS54, CILK1, RPL23AP82, ENSG00000214999, AL589843.1, DNAL1, TIFAB, TRD-AS1, FKRP, CDK4, ENSG00000259577, ITPK1, ENSG00000258539,
DOCK5, ZNF514, LINC00885, RNU6-1157P, ZNF850, TIFA, AC022201.2, ENSG00000248564, MGAT1, GLUD1P3, BRD1, H2AC14, ANKMY1, ENSG00000273047, Z93241.1, ZP1, UBE2L3, ACAP3, DPYSL5, TMEM14B-DT, SBDS, ERH, ENSG00000235497, AC022182.1, TMEM187,
SNRNP48, TOP1MT, KAZN, ZNF287, AC006511.4, LOC100996437, PITPNM3, TMEM86A, AQP5-AS1, COL22A1, AC022784.3, NTSR1, ENSG00000223458, GABBR1, ATF6-DT, AC074138.1, AC100830.2, SMOC1, WASH3P, LARS1, SCARF2, ENSG00000278045, STON2, ATP6AP1-DT, HTT-AS,
GRIN2B, RPL12, SOCS1, FAM107B, PTGS1, AL139246.4, RANBP10, SLC46A1, RPS20, GALNT18, CPT1B, CGB7, SLC9D1, AC010504.1, TAGAP, KIAA0586, NFIB, PCYT2, ZNF737, MPND, RSPH9, ARHGDIG, ZNF516-AS1, PURG, DNAJC13,
ENSG00000281348, BEX2, BICD1-AS1, PCDHB4, INAVA, BX284668.6, ASH1L, C1RL-AS1, ST6GALNAC6, MEIS1-AS2, HSCB, MRPL55, AL683813.1, SLIRP, DGAT2-DT, PELI2, ENSG00000278966, AC010973.2, AL391834.2, LBH, NTRK1, LINC02800, NQO1-AS1, LINC01812, ARMC9,
IRF6, RASSF7, VGLL2, GORASP1, MIR1238, AC009120.2, MIR3680-2, MRPL24, AC091493.1, ENSG00000236658, CASP10, SNCG, AC002470.1, PNPLA7, PRDM11, TAF1D, AC004917.1, ENSG00000265008, PPCS, RASAL2, UFD1, ENSG00000248884, ENSG00000215790, FXYD6, METTL15,
FOXN3, ENSG00000233492, ENSG00000253242, HRK, ENSG00000272801, ENSG00000279993, TAB1, GLRX5, AL136115.1, PLXNB1, CHTF18, PTPN21, ENSG00000256826, MEX3B, LDC1P, MIR523, TTC13, AC211476.2, ENSG00000271714, MBOAT1, MT-TI, ERLIN2, ENSG00000280426, ZNF397, PRKCD,
AC020978.4, AC114956.1, PCGF5, CSH2, AC007656.2, RASGRF1, TUBA3C, PYROXD1, IL10, KCNF1, ENSG00000238123, ENSG00000257488, SLC25A28, HK1, AC005162.2, CYBC1, FZD3, CDH2, LINC01864, ENSG00000167774, GCGR, PRNCR1, LOC124903074, YEATS4, LYPD3,
H4C11, H3C9P, ZNF77, COA5, NT5C1A, ZNF816, MN1, HLA-F, ENSG00000250458, MRPS30, HINFP, TMEM60, POP4, SFN, ZNF785, ZFAT, PLSCR3, PLCG1, CASP3, NINJ2, IGLV1-40, RIMOC1, ENSG00000236519, PAGR1, LINC00689,
IGKV6D-41, AC008758.2, SHPRH, LMO1, SHMT1, ARL5A, SPECC1-DT, SURF2, CCS, ZNF501, HMX1, ZNHIT3, NR2F2-AS1, LOC107986822, VWA8-AS1, ENSG00000213228, RPL37, LOC124904546, AL132655.3, ZNF578, COX15, FLVCR2, ABAT, VNN2, AQR,
AC021549.1, AC118755.1, H3-3A, URM1, DPM1, ZNF347, RNF213, LGR5, TCF4, ENDOV, BFAR, STAU2-AS1, ERGIC3, RUNX3, ENSG00000158169, AKAP7, AC018761.2, AC008750.5, RNU2-4P, SNRPG, PAK6-AS1, PARL, ENSG00000228293, AC074044.1, LINC02261,
GSTO1, ASH2L, GSEC, PIP4P1, AC010883.1, MSMP, COX7A2, KCNH7, ENSG00000256540, MIR5092, TMEM69, MLXIP, FBXO2, AC110769.1, KLHL6, HSD17B1, DACT3, GAPDHS, RPL23AP8, HINT2, ZNF322, CRYBG1, MIR548AW, DENND6A-DT, VPS26A,
REXO5, TM4SF18-AS1, MIR4439, COX16P1, AC010761.5, TMEM267, PSMD13, BRME1, RN7SL688P, WDR26, ISM2, LINC01143, ENSG00000267417, FDFT1, MGAT4A, IGSF9, MRPL30, ENSG00000263958, KLRG2, ATP8B4, SNORD18B, KIF5B, AL163973.3, DNAH11, AC022784.6,
RPRD2, MIR298, FBXO10, HEIH, ENSG00000229917, CDH3, TTC14, ENSG00000268140, ZNF543, UBE2J2, GNAZ, MIR3196, RGS12, YTHDF2, POLR2M, TMT1A, MACROD1, CCT6B, ENSG00000232044, BORCS8, ARHGAP28, ENSG00000277524, ENSG00000235945, LINC01943, ZNF234,
MAPK1IP1L, ENSG00000258457, F7, RAD51C, ENSG00000272282, FADS1, AC068196.1, NRXN2, CADM1-AS1, FRAS1, FBXO24, TLN2, AL109945.1, ENSG00000248925, GAS2L3, AC133550.3, ENSG00000271048, CUL5, SET, AC010325.2, CYC1, RNU6-1315P, USP54, ECT2, SLC5A9,
LOC105370024, FAM89A, AC009720.1, TEDC2-AS1, C20orf141, LILRB2, ENSG00000236591, BICRA-AS2, DEPTOR, TLE2, HSD3B7, ENSG00000267282, APBA3, TIMM10B, MAFA, FAM149B1, PRRG1, CDK10, RNFT2, RBM7, MEIS1, RNF217-AS1, NCAPD2, TMEM164, SLC12A2,
NSMCE1-DT, HPGD, SAFB, TRPM7, NUMBL, ENSG00000225046, SLC2A1-DT, MEST, ENSG00000202216, BNIP3L, NAA25, MIR8089, LOC105375977, SAMD15, AC008667.4, QNG1, CTDSPL2, OSBPL9, ENSG00000258186, FBXW9, PIK3C2B, PEX13, ZNF470, TFB1M, NF1

Factor: BRD9 (bromodomain containing 9)
